Organism: Homo sapiens
Source: GeneSigDB
Tissue: Bladder
Study organism: Human
Platform: Affymetrix array (custom)
Source paper: PMID 11861364, Table2a1

Genes (61):
- AREG (amphiregulin)
- BIK (BCL2 interacting killer)
- C1S (complement C1s)
- C3 (complement C3)
- CCL20 (C-C motif chemokine ligand 20)
- CCL5 (C-C motif chemokine ligand 5)
- CSF2 (colony stimulating factor 2)
- CTAG1B (cancer/testis antigen 1B)
- CXCL2 (C-X-C motif chemokine ligand 2)
- CXCL5 (C-X-C motif chemokine ligand 5)
- CXCL6 (C-X-C motif chemokine ligand 6)
- DAZL (deleted in azoospermia like)
- DHRS2 (dehydrogenase/reductase 2)
- GAGE1 (G antigen 1)
- H19 (H19 imprinted maternally expressed transcript)
- H2AC19 (H2A clustered histone 19)
- H2AC6 (H2A clustered histone 6)
- H2BC11 (H2B clustered histone 11)
- HBEGF (heparin binding EGF like growth factor)
- ICAM1 (intercellular adhesion molecule 1)
- IFI44 (interferon induced protein 44)
- IFI44L (interferon induced protein 44 like)
- IFI6 (interferon alpha inducible protein 6)
- IFIT1 (interferon induced protein with tetratricopeptide repeats 1)
- IFIT2 (interferon induced protein with tetratricopeptide repeats 2)
- IFIT3 (interferon induced protein with tetratricopeptide repeats 3)
- IL13RA2 (interleukin 13 receptor subunit alpha 2)
- IL6 (interleukin 6)
- INHBA (inhibin subunit beta A)
- IRF7 (interferon regulatory factor 7)
- KRT17 (keratin 17)
- LCN2 (lipocalin 2)
- MAGEA12 (MAGE family member A12)
- MAGEA2 (MAGE family member A2)
- MAGEA3 (MAGE family member A3)
- MAGEA4 (MAGE family member A4)
- MCAM (melanoma cell adhesion molecule)
- MMP1 (matrix metallopeptidase 1)
- MX1 (MX dynamin like GTPase 1)
- MX2 (MX dynamin like GTPase 2)
- NT5E (5'-nucleotidase ecto)
- OAS1 (2'-5'-oligoadenylate synthetase 1)
- OAS2 (2'-5'-oligoadenylate synthetase 2)
- PI3 (peptidase inhibitor 3)
- PTGS2 (prostaglandin-endoperoxide synthase 2)
- S100A4 (S100 calcium binding protein A4)
- SAA1 (serum amyloid A1)
- SERPINB2 (serpin family B member 2)
- SLPI (secretory leukocyte peptidase inhibitor)
- SOD2 (superoxide dismutase 2)
- SP100 (SP100 nuclear body protein)
- SSX2B (SSX family member 2B)
- SSX3 (SSX family member 3)
- STAT1 (signal transducer and activator of transcription 1)
- STC1 (stanniocalcin 1)
- STX3 (syntaxin 3)
- THBD (thrombomodulin)
- TNFAIP3 (TNF alpha induced protein 3)
- TNFSF10 (TNF superfamily member 10)
- UCHL1 (ubiquitin C-terminal hydrolase L1)
- XAF1 (XIAP associated factor 1)

Signature: Bladder_Liang02_61genes
Table 2a Up-regulated genes altered >4 fold after 5-Aza-CdR treatment of the T24 tumor cell line
